# hereditary spastic paraplegia 91

Organism: Rattus norvegicus
Source: Rat Genome Database disease ontology annotations
Evidence codes: ISO sequence orthology

A hereditary spastic paraplegia that has material basis in heterozygous mutation in the SPTAN1 gene on chromosome 9q34.

Genes annotated directly (1):
- Sptan1 (spectrin, alpha, non-erythrocytic 1): ISO from OMIM; ISO from ClinVar PMID:25741868

Identifier: DOID:0070643
Synonyms: autosomal dominant spastic paraplegia 91; autosomal dominant spastic paraplegia 91 with or without cerebellar ataxia; SPG91
Parent terms: is a autosomal dominant disease; is a hereditary spastic paraplegia
